Set: ATP Binding (GO:0005524)
Species: Homo sapiens
Database: Enrichr library GO Molecular Function 2026
Set type: genes annotated to a Gene Ontology molecular function
Resource: http://www.geneontology.org/

Genes (300):
ABCA1, ABCA12, ABCA2, ABCA4, ABCB1, ABCB6, ABCB7, ABCB8, ABCB9, ABCC5, ABCC6, ABCC8, ABCD1, ABCD2, ABCD3, ABCD4, ABCE1, ABCF1, ABCF2, ABCF3, ABCG1, ABCG5, ABCG8, ABL1, ACLY,
ACTA1, ACTC1, ACVR1, ACVR1B, ACVRL1, AGAP2, AK6, AKT1, AKT2, AKT3, ATAD3A, ATP10D, ATP1A1, ATP1A2, ATP1A3, ATP2A1, ATP2B2, ATP2C1, ATP5F1A, ATP5F1D, ATP7A, ATP7B, BCKDK, BLM, BMPR1A,
BMPR1B, BRSK1, BRSK2, BTK, CAD, CAPRIN1, CARS1, CDC123, CDC42BPA, CDC42BPB, CDC42BPG, CDK11A, CDK11B, CDK6, CDKL5, CFTR, CHD8, CILK1, CLP1, CLPX, DAPK1, DAPK2, DAPK3, DARS2, DDX25,
DGKZ, DHX36, DHX9, DMC1, DMPK, DTYMK, DYRK2, DYRK3, EIF2B2, EIF4A3, EIF4G1, ENPP1, EPB42, EPHA10, EPHB6, ERCC6, ERN1, ERN2, FICD, GALK1, GCK, GSS, GUK1, HACL1, HARS1,
HASPIN, HNRNPU, HSP90AA1, HSP90AB1, HSP90B1, HSPA1A, HSPA1B, HSPA4, HSPA4L, HSPA5, HSPA8, IDE, IGHMBP2, ILK, INSR, IRAK3, ITPR3, KCNJ1, KCNJ11, KCNJ8, KHK, KIF14, KIFC1, KSR1, LANCL2,
LATS1, LATS2, LIG4, LMTK2, LONP1, MAP3K20, MAP3K5, MAP3K6, MAP4K1, MAP4K2, MAP4K3, MAP4K4, MAP4K5, MARK1, MARK2, MARK4, MAST1, MAST2, MCM6, MINK1, MKNK1, MKNK2, MLKL, MORC2, MOV10L1,
MSH2, MSH6, MTHFD1L, MTHFS, MTPAP, MTREX, MVK, MYH10, MYH8, MYH9, MYO18A, MYO1B, MYO1F, MYO9B, N4BP2, NAIP, NDUFA13, NEK11, NEK6, NIM1K, NLK, NLRC4, NLRP1, NLRP3, NOL9,
NT5C2, NUAK2, NVL, OAS1, OAS2, OAS3, OLA1, OXSR1, P2RX2, P2RX3, P2RX4, P2RX5, P2RX6, P2RX7, P2RY1, PANK3, PAPOLA, PC, PDK2, PDK3, PDK4, PDXK, PEAK1, PEX1, PEX6,
PFKL, PFKM, PGK1, PGK2, PI4K2A, PIF1, PIM1, PINK1, PIP4K2B, PLK1, PMVK, PNKP, PNPLA8, PPIP5K1, PPIP5K2, PPP5C, PRAG1, PRKACB, PRKAG1, PRKAG2, PRKCI, PRPS1, PRPS1L1, PRPS2, PTK7,
PTPA, PXK, PYGL, RAD51, RFC1, RFC2, RHOBTB3, RICTOR, ROR1, RPS6KA4, RPS6KA5, RRM1, RTEL1, RUNX3, RYK, RYR1, SARS2, SEPHS1, SIK1, SIK2, SIK3, SLC12A4, SMARCA5, SMC4, SNRK,
SPHK1, SRPK1, SRPK2, SRR, STK11, STK17A, STK17B, STK26, STK3, STK36, STK38, STK38L, STK4, SYN1, SYN2, SYN3, TAOK1, TAP1, TAP2, TARS1, TBCK, TDG, TGFBR1, THG1L, TLK1,
TLK2, TNK1, TOP1, TRAP1, TRIB1, TRIP13, TRNT1, TRPV1, TSSK1B, TSSK2, TSSK3, TSSK4, TSSK6, TWF1, TWF2, UBA2, UHMK1, ULK4, VPS4A, WNK1, WNK2, WNK3, WNK4, YARS2, ZAP70
